Rho GTPase binding (GO:0017048)
Caenorhabditis elegans, WormEnrichr library GO Molecular Function GeneRIF Predicted zscore

Set type: genes predicted for the term from their co-expression with genes already linked to it

Genes (200):
acy-1, aex-3, afd-1, ajm-1, apa-2, ark-1, atgp-1, B0198.3, bam-2, bug-1, C06B8.7, C11E4.6, C29H12.6, cam-1, cbp-1, ccb-1, cdh-1, cdh-3, cdh-9, cfi-1, chd-7, che-3, chts-1, cla-1, cnt-2,
cpna-5, crb-1, ctbp-1, daf-19, daf-3, daf-4, daf-5, ddr-1, ddr-2, dep-1, dgk-1, dip-2, dlg-1, dnbp-1, dpy-21, dyn-1, dys-1, egl-10, egl-19, egl-2, egl-27, egl-30, ephx-1, exc-7, F07C6.4,
F10G8.8, F25F8.1, F26F12.3, F28C1.3, F28E10.1, F32B5.7, F33G12.6, F39C12.1, F46H5.4, F47G4.4, F54C8.6, fln-2, fmi-1, fmil-1, frm-3, frm-7, gbb-1, gck-4, gei-8, gfrl-1, gogo-1, gpb-1, grdn-1, grk-1, hda-4,
hif-1, hlb-1, inx-1, jac-1, jip-1, jmjd-3.1, jnk-1, jph-1, K05F1.6, K09F5.6, K10C3.4, klc-2, lad-2, ldb-1, let-526, lin-14, lin-17, lin-59, lrch-1, lrk-1, lrp-2, lst-6, M02E1.1, madd-2, magi-1,
mapk-15, max-1, mca-3, mig-10, mig-38, mig-39, miz-1, mpz-1, mrck-1, ncam-1, nhl-2, nlr-1, nrx-1, pac-1, par-1, phkb-1, pis-1, pitp-1, pkc-1, plc-1, plx-1, plx-2, pqn-41, pqn-87, ptp-1,
ptp-3, qui-1, R04E5.8, rbc-1, rbc-2, rga-9, rgs-6, rig-1, rig-3, rpi-2, rpm-1, sad-1, sax-3, sax-7, set-16, set-19, shn-1, slo-1, sma-9, spc-1, ssl-1, sup-37, syd-1, syd-2, syg-1,
syg-2, T04C9.1, T28D6.4, tag-278, ten-1, tln-1, toca-1, toe-4, tol-1, tpa-1, tub-2, twk-2, unc-10, unc-103, unc-13, unc-16, unc-18, unc-2, unc-26, unc-33, unc-34, unc-36, unc-41, unc-44, unc-51,
unc-53, unc-68, unc-70, unc-73, unc-79, unc-80, unc-83, vab-1, vab-10, vps-50, W03G11.4, wdfy-3, Y39G10AR.11, Y43F8C.3, Y50D7A.8, Y54G2A.26, Y64G10A.7, Y73F8A.5, Y75B8A.6, Y97E10AR.1, zag-1, zfh-2, zfp-1, ZK287.1, zoo-1
